NONHSAG018535
Homo sapiens, miEAA, NPInter mature

microRNAs (4):
- hsa-miR-214-5p
- hsa-miR-423-5p
- hsa-miR-486-3p
- hsa-miR-499a-3p
